Organism: Homo sapiens
Source: Harmonizome dataset GeneRIF Biological Term Annotations
Set type: biological term
Association: gene-biological term associations from literature-supported statements describing functions of genes
Measurement: association by literature curation

Genes (23):
APOE AR CAPN2 CAST COL1A1 COL3A1 CYP17A1 CYP19A1 DCN ESR1 GBA1 GOSR1 GRB2 HTR2A MAPK1 MAPK3 MMP2 NPY SLC6A4 TGFB1 TIMP2 VIP VIPR1

Gene list: incontinence
